Rhizobium leguminosarum: curated Gene Ontology annotations
Source: UniProt-GOA
Evidence codes: ISS sequence or structural similarity

plasma membrane (cellular component, GO:0005886)
- lpxF (Lipid A 4'-phosphatase): located in, ISS
